Organism: Danio rerio
Source: Gene Ontology annotations
Aspect: biological process
Evidence codes: IBA biological aspect of ancestor; IGI genetic interaction; IMP mutant phenotype; ISS sequence or structural similarity

Genes annotated directly (11):
- b4galt5 (beta-1,4-galactosyltransferase 5): acts upstream of or within, IMP PMID:16672343
- fbln2 (fibulin 2): acts upstream of or within, IMP PMID:38970771
- fbxl15 (F-box and leucine rich repeat protein 15): involved in, ISS
- gdf6a (growth differentiation factor 6a): acts upstream of or within, IMP PMID:23133395
- ipo8 (importin 8): acts upstream of or within, IMP PMID:34010604
- lzts2a (leucine zipper, putative tumor suppressor 2a): acts upstream of or within, IMP PMID:22057270
- ppp4cb (protein phosphatase 4, catalytic subunit b): acts upstream of or within, IMP PMID:22595677
- sfrp1a (secreted frizzled-related protein 1a): acts upstream of or within, IGI with sfrp5 PMID:24457098
- tll1 (tolloid-like 1): acts upstream of or within, IMP PMID:10375503; IMP PMID:9395394
- tsc22d3 (TSC22 domain family, member 3): acts upstream of or within, IGI with tsc22d3, ZFIN:ZDB-MRPHLNO-100217-8, ZFIN:ZDB-MRPHLNO-100225-21 PMID:23665588
- twsg1b (twisted gastrulation BMP signaling modulator 1b): acts upstream of or within, IGI with ZFIN:ZDB-GENO-980202-1488 PMID:15525664

Genes annotated directly: involved in, IBA (6):
- si:dkey-65b12.6 (si:dkey-65b12.6)
- fcgbp (Fc gamma binding protein)
- ngly1 (N-glycanase 1)
- ppp1r8a (protein phosphatase 1, regulatory subunit 8a)
- kcp (kielin cysteine rich BMP regulator)
- elapor2b (endosome-lysosome associated apoptosis and autophagy regulator family member 2b)

GO term: positive regulation of BMP signaling pathway
Any process that activates or increases the frequency, rate or extent of BMP signaling pathway activity.
Identifier: GO:0030513
Synonyms: positive regulation of BMP signalling pathway; positive regulation of bone morphogenetic protein signaling pathway; positive regulation of bone morphogenetic protein signalling pathway; up regulation of BMP signaling pathway; up-regulation of BMP signaling pathway; upregulation of BMP signaling pathway
Parent terms: is a regulation of BMP signaling pathway; is a positive regulation of transmembrane receptor protein serine/threonine kinase signaling pathway
Regulates: positively regulates BMP signaling pathway
